Organism: Homo sapiens
Source: Enrichr library Rummagene signatures
Set type: gene sets mined from supplementary tables of open-access papers
Resource: https://rummagene.com/

Labelled down (89):
ACTC1, AKAP12, ALPL, ANXA1, ANXA3, ARL4C, BMP2, BMPER, CACNG3, CAPN6, CD9, CDH23, CDH9, CHRNB4, CLDN6, CNTN2, CNTNAP2, CREB5, CTSL, CTSV, CXADR, DAAM1, DAZ1, DAZ2, DAZ3,
DAZ4, DAZL, DLK1, DMBX1, DMKN, DPYSL5, EGLN3, EPHA4, FST, GABRB3, GLDC, GPX3, GREM1, GRIN2B, KDR, KRT19, LCTL, LGI1, LHX5, LIPG, LIX1, LMO1, LRRTM1, LSR, MAP2,
MYL9, NCAN, NMNAT2, NPY, NRIP3, NRXN3, OLFM3, OTX2, PALLD, PAMR1, PAX2, PAX7, PCDH1, PIPOX, PODXL, PROM1, RGS5, SEMA3A, SEMA5B, SEZ6, SHISA2, SLC7A11, SLC7A3, SLC7A8, SORBS2,
TAGLN, TEK, TENM4, TNC, TPBG, TRPM3, TSPAN2, TTC29, VAT1L, VSNL1, WNT4, ZFHX4, ZIC3, ZIC5

Set: PMC6101942-elife-35786-supp4.xlsx-ANC D6 Vs D3 ANC-down-Unnamed 0
Study: PMC6101942
